Organism: Rattus norvegicus
Source: Reactome, Enrichment Map gene sets
Note: members projected from human orthologs

Genes (19):
- Drg1 (developmentally regulated GTP binding protein 1)
- Drg2 (developmentally regulated GTP binding protein 2)
- Etf1 (eukaryotic translation termination factor 1)
- Jmjd4 (jumonji domain containing 4)
- Jmjd6 (jumonji domain containing 6, arginine demethylase and lysine hydroxylase)
- Jmjd7 (jumonji domain containing 7)
- Kdm8 (lysine demethylase 8)
- Ogfod1 (2-oxoglutarate and iron-dependent oxygenase domain containing 1)
- Rccd1 (RCC1 domain containing 1)
- Riox1 (ribosomal oxygenase 1)
- Riox2 (ribosomal oxygenase 2)
- Rpl27a (ribosomal protein L27A)
- Rpl27al3 (ribosomal protein L27A like 3)
- Rpl8 (ribosomal protein L8)
- Rps23 (ribosomal protein S23)
- Rps6 (ribosomal protein S6)
- Rwdd1 (RWD domain containing 1)
- U2af2 (U2 small nuclear RNA auxiliary factor 2)
- Zc3h15 (zinc finger CCCH-type containing 15)

Pathway: Protein hydroxylation
Identifier: R-RNO-9629569.1
